Organism: Homo sapiens
Source: miEAA, NPInter mature

microRNAs (22):
- hsa-miR-1236-3p
- hsa-miR-1243
- hsa-miR-132-3p
- hsa-miR-146a-3p
- hsa-miR-146b-3p
- hsa-miR-150-3p
- hsa-miR-1914-3p
- hsa-miR-2110
- hsa-miR-3065-3p
- hsa-miR-30c-1-3p
- hsa-miR-30c-2-3p
- hsa-miR-3153
- hsa-miR-3184-5p
- hsa-miR-3192-5p
- hsa-miR-412-3p
- hsa-miR-4320
- hsa-miR-517-5p
- hsa-miR-548i
- hsa-miR-548w
- hsa-miR-589-3p
- hsa-miR-615-3p
- hsa-miR-762

microRNA set: SLC38A7
